AMPD2
Homo sapiens, Enrichr library BioPlex 2017

Set type: proteins that physically interact with the named protein or belong to its complex
Resource: http://bioplex.hms.harvard.edu/

Genes (11):
- CCDC198 (coiled-coil domain containing 198)
- CD44 (CD44 molecule (IN blood group))
- DCAF8 (DDB1 and CUL4 associated factor 8)
- DDX17 (DEAD-box helicase 17)
- EPS8 (EGFR pathway substrate 8, signaling adaptor)
- GPBP1L1 (GC-rich promoter binding protein 1 like 1)
- GPR156 (G protein-coupled receptor 156)
- LZTS2 (leucine zipper tumor suppressor 2)
- MLX (MAX dimerization protein MLX)
- SDC1 (syndecan 1)
- SDC2 (syndecan 2)
